BHLHA9 (basic helix-loop-helix family member a9)
Homo sapiens, ChEA3 tissue library, colon

Content: genes co-expressed with the factor in samples of this tissue

Co-expressed genes (300):
CT45A10, U82695.5, DMRTB1, CT45A1, PAGE2, H2AB3, CT45A3, SLC25A3P1, TUBA3E, GAGE12J, PNMA5, CT45A6, RP11-402P6.12, VCX3A, GAGE2E, CTAG1B, CTAG1A, RP11-382F24.1, RHOXF1, MAGEB16, PAGE5, GAGE13, SIAH1P1, DAZL, FMR1NB,
VCX2, MAGEA8, VCX, TRIM53CP, CT45A5, SSX2, TRIM43B, DPPA5, CT45A9, PAGE2B, TEX13D, RFPL4B, EZHIP, PNLDC1, GCNA, KRT81, RP11-510M2.4, TFDP3, H3-4, KRT31, C6orf15, CT47A11, TSPYL6, SSX4, SSX4B,
RAPSN, MAGEA1, GAGE12F, GAGE12G, PRAMEF34P, RP11-402P6.15, CALML5, FTHL17, SSU72L2, FKBP6, VCX3B, AXIN2, SSU72L4, NOTUM, FAM169A, TRIM43, CLEC2L, PRSS45P, SPTBN2, RNF113B, ENTREP2, FGF4, BMP4, CXorf49, CXorf49B,
MPC1L, OXR1, RP11-432M8.13, FRMD8, H2BC1, IFNL4, KLK5, TEX13C, MSX2, RBMXL3, ZNRF3, MKRN4P, HOMER2P2, RP11-402P6.13, EDAR, CCDC187, KLK7, C15orf62, TSPEAR, RIMBP3C, RP11-402P6.9, GRHL3, PDGFA, PDIA4, CT47A7,
DPEP3, PLK2, TATDN2P1, TUBA3C, MIR1915HG, MINDY2, CT47A10, CT47A2, CT47A3, CT47A4, CT47A5, CT47A8, CT47A9, GTF2I, BRF1, MAGEB6, CRISPLD2, LRP8, HOMER2P1, PPY2P, S100A2, KRT85, MBD3L3, BAMBI, PTPRU,
CYTH3, PRAMEF13, NEFH, ELF5, TANC1, GCK, SSX3, SSU72L1, SSX1, MEIOB, NR5A1, XAGE1B, UBE3C, TMIE, VARS2, FZD7, CR392000.1, CTDSPL, RP11-218E15.1, AIF1L, XXYLT1, STT3B, OSBPL3, EGFR, KIF26A,
TDRD12, TYSND1, CUL1, AD000091.3, TXLNA, STOX1, EEF2, NKX2-5, GNAT3, GPER1, KCNB2, SAGE1, TXNRD3, COX8C, RP11-31H15.2, RGS9BP, LYRM1, DUSP9, NAPG, TRIM16, ENC1, PPP4R3C, GPR15, H1-1, BMP7,
SMKR1, SMAD7, TRIM43CP, SSU72L5, XPC, LGALS8, TNS3, PLXNA1, BAZ1B, MAP6D1, H1-6, TDRD9, TUBA3D, LUZP4, SSX9P, CCT6A, KRT86, SLC1A5, AC009502.1, LRRC37A16P, VMA21, GLS2, MIMS3P, DCUN1D3, PRR35,
RPS4X, EEF1G, MBD3L2, LA16C-349E11.1, NDP, TDRD1, ANXA1, RP1-321E8.5, RP11-667F9.1, KRT16, PTK7, EPOP, ABCF2, PRR23B, S100A5, DGCR5, DDX50, FDXR, JAG2, PPA1, FOXQ1, RPS24, RPTN, CD109, DUX4L27,
UXS1, RP11-726G23.10, ZC3H11B, ICMT, CPOX, H2AC1, LRRC14B, FYTTD1, CCNB3, PKM, CD36, C1QL1, RP11-424C20.2, PFN2, MTA2, FOXK1, PRAMEF8, DNA2, TEX22, IMPDH2, PRKX, GTF2IP5, FAM8A2P, TRAF3, PRAMEF12,
KCNJ11, PGAM5, ID2, PTPRO, GALNT11, SLC7A6, RPL38P4, BRD7, ZNF74, H2BC12L, SAPCD2, TRIP6, ABCA3, RP11-496I2.5, ALKBH5, SNAI1P1, SPTB, ADCK2, MAGEB6B, RHOD, EPHA1, P2RX6P, NUP50, WIPI2, H2AC11,
WDHD1, RP11-815J4.7, MIMS2, NTN3, CASTOR2, CALCB, YAP1, DOK7, PKP4, NUP205, ELK2BP, KIF7, INHA, RP11-432M8.9, MSH2, CDCA7L, HSP90AA6P, H2AC12, CAMSAP1, DEK, ZNF286A, SPTLC2, PMPCB, PDE4B, DLGAP5
